microRNA set: FADS3
Species: Homo sapiens
Database: miEAA, miRTarBase mature

microRNAs (12):
- hsa-miR-1226-3p
- hsa-miR-211-3p
- hsa-miR-3127-5p
- hsa-miR-4270
- hsa-miR-4441
- hsa-miR-4733-3p
- hsa-miR-4778-3p
- hsa-miR-499b-5p
- hsa-miR-6505-3p
- hsa-miR-6754-5p
- hsa-miR-6879-3p
- hsa-miR-98-5p
